Organism: Mus musculus
Source: miEAA, GO Annotations mature

microRNAs (1):
- mmu-miR-155-5p

microRNA set: negative regulation of receptor signaling pathway via JAK-STAT (GO:0046426)
